# ENPP6

Organism: Homo sapiens
Source: miEAA, NPInter mature

microRNAs (27):
- hsa-miR-101-3p
- hsa-miR-1265
- hsa-miR-1284
- hsa-miR-1299
- hsa-miR-1305
- hsa-miR-1324
- hsa-miR-1911-3p
- hsa-miR-2053
- hsa-miR-219a-1-3p
- hsa-miR-24-2-5p
- hsa-miR-3133
- hsa-miR-3148
- hsa-miR-3155a
- hsa-miR-3171
- hsa-miR-4782-3p
- hsa-miR-484
- hsa-miR-510-5p
- hsa-miR-548g-3p
- hsa-miR-548m
- hsa-miR-548s
- hsa-miR-562
- hsa-miR-569
- hsa-miR-588
- hsa-miR-615-3p
- hsa-miR-624-3p
- hsa-miR-6766-3p
- hsa-miR-875-3p
